Organism: Schizosaccharomyces pombe
Source: Gene Ontology annotations
Aspect: molecular function
Evidence codes: IBA biological aspect of ancestor; IMP mutant phenotype

Genes annotated directly (3):
- avt5: enables, IMP PMID:20388511; IBA
- cat1: enables, IMP PMID:18219492
- avt3: enables, IMP PMID:26083598

GO term: L-arginine transmembrane transporter activity
Enables the transfer of L-arginine from one side of a membrane to the other.
Identifier: GO:0061459
Synonyms: arginine transmembrane transporter activity; L-arginine transporter activity
Parent terms: is a basic amino acid transmembrane transporter activity; is a L-amino acid transmembrane transporter activity
